# PMC2891151__F1

Organism: Homo sapiens
Source: Harmonizome dataset PFOCR Pathway Figure Associations 2024
Set type: pathway
Association: protein-pathway associations extracted from figures in published literature
Measurement: association by literature curation

TGFB ligands signal through the type I and type II TGFB receptors (Pathway Figure Optical Character Recognition, )

Genes (12):
- SMAD6 (SMAD family member 6)
- CDK4 (cyclin dependent kinase 4)
- NODAL (nodal growth differentiation factor)
- SMAD2 (SMAD family member 2)
- SMAD3 (SMAD family member 3)
- SMURF1 (SMAD specific E3 ubiquitin protein ligase 1)
- SMURF2 (SMAD specific E3 ubiquitin protein ligase 2)
- CDK2 (cyclin dependent kinase 2)
- SMAD7 (SMAD family member 7)
- SMAD4 (SMAD family member 4)
- MYC (MYC proto-oncogene, bHLH transcription factor)
- CDK6 (cyclin dependent kinase 6)

Study: PMC2891151
Link: https://pfocr.wikipathways.org/figures/PMC2891151__F1.html
